Organism: Homo sapiens
Source: Harmonizome dataset CTD Gene-Chemical Interactions
Set type: chemical
Association: gene-chemical associations by manual literature curation
Measurement: association by literature curation

Genes (97):
- AHR (aryl hydrocarbon receptor)
- AKT1 (AKT serine/threonine kinase 1)
- ANXA1 (annexin A1)
- APP (amyloid beta precursor protein)
- AQP5 (aquaporin 5)
- AR (androgen receptor)
- BAX (BCL2 associated X, apoptosis regulator)
- BCL2 (BCL2 apoptosis regulator)
- BCL2L1 (BCL2 like 1)
- BGLAP (bone gamma-carboxyglutamate protein)
- CASP3 (caspase 3)
- CCNB1 (cyclin B1)
- CDK1 (cyclin dependent kinase 1)
- CDK2 (cyclin dependent kinase 2)
- CDK4 (cyclin dependent kinase 4)
- CDKN1A (cyclin dependent kinase inhibitor 1A)
- CDKN2A (cyclin dependent kinase inhibitor 2A)
- CHAT (choline O-acetyltransferase)
- CHGA (chromogranin A)
- COL1A1 (collagen type I alpha 1 chain)
- CREB1 (cAMP responsive element binding protein 1)
- CRYAA (crystallin alpha A)
- CRYAB (crystallin alpha B)
- CXCL12 (C-X-C motif chemokine ligand 12)
- CYP1A1 (cytochrome P450 family 1 subfamily A member 1)
- DCN (decorin)
- DES (desmin)
- DNMT1 (DNA methyltransferase 1)
- DPYD (dihydropyrimidine dehydrogenase)
- E2F1 (E2F transcription factor 1)
- ENO2 (enolase 2)
- ESR1 (estrogen receptor 1)
- ETS1 (ETS proto-oncogene 1, transcription factor)
- FASLG (Fas ligand)
- FOXP3 (forkhead box P3)
- GADD45A (growth arrest and DNA damage inducible alpha)
- GATA4 (GATA binding protein 4)
- GJA1 (gap junction protein alpha 1)
- GRIN2B (glutamate ionotropic receptor NMDA type subunit 2B)
- GZMB (granzyme B)
- H1-0 (H1.0 linker histone)
- H2AX (H2A.X variant histone)
- H3-4 (H3.4 histone, cluster member)
- H4C16 (H4 histone 16)
- HLA-DRA (major histocompatibility complex, class II, DR alpha)
- HPGD (15-hydroxyprostaglandin dehydrogenase)
- IFNG (interferon gamma)
- IGFBP1 (insulin like growth factor binding protein 1)
- IL2 (interleukin 2)
- IL6 (interleukin 6)
- IL6R (interleukin 6 receptor)
- KIR2DL1 (killer cell immunoglobulin like receptor, two Ig domains and long cytoplasmic tail 1)
- KIR2DL2 (killer cell immunoglobulin like receptor, two Ig domains and long cytoplasmic tail 2)
- KIR2DL3 (killer cell immunoglobulin like receptor, two Ig domains and long cytoplasmic tail 3)
- KIR2DL4 (killer cell immunoglobulin like receptor, two Ig domains and long cytoplasmic tail 4)
- KIR3DL1 (killer cell immunoglobulin like receptor, three Ig domains and long cytoplasmic tail 1)
- KLK3 (kallikrein related peptidase 3)
- L1RE1
- LAMA1 (laminin subunit alpha 1)
- MAGEA1 (MAGE family member A1)
- MAGEA3 (MAGE family member A3)
- MAPT (microtubule associated protein tau)
- MECP2 (methyl-CpG binding protein 2)
- MEF2A (myocyte enhancer factor 2A)
- MEF2D (myocyte enhancer factor 2D)
- MESD (mesoderm development LRP chaperone)
- MGMT (O-6-methylguanine-DNA methyltransferase)
- MYC (MYC proto-oncogene, bHLH transcription factor)
- MYH7 (myosin heavy chain 7)
- NME2 (NME/NM23 nucleoside diphosphate kinase 2)
- OGG1 (8-oxoguanine DNA glycosylase)
- P4HB (prolyl 4-hydroxylase subunit beta)
- PCNA (proliferating cell nuclear antigen)
- PLCB1 (phospholipase C beta 1)
- PRDX4 (peroxiredoxin 4)
- PRF1 (perforin 1)
- PRL (prolactin)
- PTEN (phosphatase and tensin homolog)
- RELA (RELA proto-oncogene, NF-kB subunit)
- RHOB (ras homolog family member B)
- RPS6 (ribosomal protein S6)
- RUNX1 (RUNX family transcription factor 1)
- RUNX3 (RUNX family transcription factor 3)
- SLC28A1 (solute carrier family 28 member 1)
- SOCS3 (suppressor of cytokine signaling 3)
- SP1 (Sp1 transcription factor)
- STAT3 (signal transducer and activator of transcription 3)
- TERT (telomerase reverse transcriptase)
- TGFB1 (transforming growth factor beta 1)
- TNF (tumor necrosis factor)
- TNFSF10 (TNF superfamily member 10)
- TNNI3 (troponin I3, cardiac type)
- TNNT2 (troponin T2, cardiac type)
- TP53 (tumor protein p53)
- TP73 (tumor protein p73)
- VIM (vimentin)
- XAF1 (XIAP associated factor 1)

Gene set: Azacitidine
Link: http://ctdbase.org/detail.go?type=chem&acc=D001374
